Factor: ZMYND8 (zinc finger MYND-type containing 8)
Species: Homo sapiens
Database: ChIP-Atlas target genes
Method: ChIP-seq peaks within 1 kb of the transcription start site, averaged over public experiments; at most 1,000 genes are listed

Genes ranked by mean peak score (1000):
VPS29, RAD9B, TMED1, TARBP2, TEX14, RAD51C, CDIP1, ZFYVE27, NADK2, DHX40, GATAD2A, ALKBH2, ZCCHC7, RHBDD1, UTP11, LZTR1, ALDH3B1, TRA2B, NRDE2, ATP5F1E, RANBP2, RRP1B, HSF2BP, RAMAC, HEMK2,
SCAPER, NHLRC1, EXO5, KHSRP, DR1, AGPS, NAPEPLD, LARP1, EIF3B, RFC1, EBAG9, OPLAH, ZNF473, VRK3, HLTF, ARSG, RAD50, SFT2D2, TMEM267, RPL31, LEMD3, TSLIG1, RBBP4, SGTA, MIF,
TRIM44, SEH1L, ESD, POLE4, NOC3L, SOD2, ADAM15, MTRNR2L8, SLC7A5, ATP5MF-PTCD1, ATP5MF, ABCA3, DGCR8, RIOK2, NSUN5, WTAP, ASPH, CSTF3, ZNF232, ATL3, TCERG1, C10orf88, TRPC4AP, TXLNA, TUBGCP3,
KIF2A, NME6, MRPL53, FBXO4, PMVK, APC, ZNF428, SPG11, E2F6, ZNF331, CBR1, KRR1, WDR36, TMEM248, ZMYND8, MSL2, NPL, HECTD1, MTRNR2L2, UNK, NDUFAF5, ESF1, RNF130, CKLF-CMTM1, CKLF,
SAYSD1, ZBTB38, MTHFD1, UBE2Q1, MPHOSPH6, CRCP, TMEM268, LEKR1, GSR, BCL7C, COMMD10, GTF3C3, CASC3, EVI5, CNTRL, C5, INTS4, NFYB, NCOA3, RIOX1, CCDC137, AGGF1, PPP1R3D, FAM217B, ANXA2R,
EZR, MFAP1, NUDT4B, MIS12, DERL2, NEK3, ATP5MC2, CHCHD1, CDC16, LSM14A, CDK5RAP3, HNF4G, FOCAD, SECISBP2, LUC7L3, CIMIP6, TYW2, ZBTB35, YTHDC2, UBE2D2, PCBP1, MLH3, XKR9, LACTB2, IKZF3,
OTULIN, URGCP, UBE2D4, FBXL5, SRP19, TBC1D15, FUCA2, NBPF1, FANCL, AARSD1, FBXL17, ZNF280D, BCL7B, PRMT9, MRPS21, CNTLN, TM2D3, RC3H2, SLC67A1, TCF25, USP14, RPS26, CWC25, GPR180, GTF2IRD2B,
RAD52, HDAC2, DDX50, SLC12A2, ALG8, THUMPD3, DHDDS, VRK2, RNF32, LRRC8B, MPDU1, LOC100996842, HINT3, HENMT1, DIS3L2, CDC73, PDE12, B3GAT3, PTPN2, ZCWPW1, MEPCE, TOMM40, MIS18BP1, IMPACT, NANP,
CHMP3, FAM151B, MOCOS, STIP1, KDM3A, TRIM23, TRAPPC13, SHLD3, HSPA9, ZMAT1, ANKRD40, KIAA1586, HLCS, CNOT2, ZNF544, RHNO1, FOXM1, CCDC83, RMP64, TUBD1, RPS6KB1, RNF13, UBC, LCLAT1, C9orf85,
ABHD17B, ZNF628, L3HYPDH, JKAMP, MFAP3L, LDHA, STOM, SYCE2, POLE2, REEP3, JMJD1C, USP4, MGA, DNAJA2, DNA2, PPIF, HACD3, GTF3C4, DDX31, CDKL3, COPS7A, G6PC3, ARIH1, PTER, R3HDM2,
NPRL2, CYB561D2, SLC3A2, SPAG4, KRIT1, ANKIB1, PPFIA4, DYNLT4, BTBD19, POLR3G, MBLAC2, PMS2, AIMP2, KIFC1, GPX1, LEPROTL1, GBA1, PRAF2, LRIF1, NEK11, ASTE1, LOC112694756, GTF3C6, FAM227B, DTWD1,
DNAH14, LRP2BP, ANKRD37, RPTOR, POLI, SLC7A6OS, PRMT7, ACOT2, TNKS2, STX16, NEMF, LMCD1, RPL37, TIGD6, HMGXB3, GPATCH4, RGS2, HIRIP3, SNF8, NOTCH2NLC, SLC11A2, ARL17B, ARL17A, INTS3, CCNB1,
EEF1AKMT1, ETNK1, TOP1, C15orf61, ZNF248, PGAM5, MRTO4, EMC1, RNF138, ZNF280C, GABPB1, MANBAL, ZNF48, MBNL1, NREP, LRRC61, ACTR3C, CYB561, ZNF76, DGAT2, GALK2, SPHK1, NUDT4, NUDC, CELF1,
GCFC2, EPS8, NFKBIA, TRMO, SLC25A21, FRS2, THAP5, PGAP2, DNAJB9, CCDC146, UBR4, GTF2A1, ATOH7, CCNJ, USP37, SORD, CNOT9, SUSD1, PSMA6, CCDC112, BOLA1, DNAJC2, AGBL3, TASOR, PPAN-P2RY11,
PPAN, VDAC2, C1orf74, EEF2K, SLC35B3, RPS13, C2orf42, STK25, GTF2IRD2, NEK9, GRHL3, NOTCH2NLA, SUGP2, ARMC6, OLA1, NUDT3, FBXW4, ABLIM3, NFE2L1, PMPCB, CACYBP, AFF4, RNF212, LTBR, PAIP2,
WDR89, SQSTM1, TOLLIP, GTF2H2C_2, ZNF783, HSPB1, TCFL5, MFF, RGCC, GTF2H2C, PRKAR1B, AKAP11, PTPMT1, AZIN1, PUF60, PAN2, TJP1, CDIN1, ABCA5, ZNF510, NDUFA12, MTF2, ARB2A, AIP, TOMM34,
TNPO1, DYNLT2, ERMARD, OSCP1, NOTCH2, ZNF302, RNASEH1, TEX30, PUS7, PLK2, IL10RA, REX1BD, MTMR2, RFC4, DRC4, OXSM, NGLY1, AKR1A1, SELENOT, FAM24B, KIF21A, CCL28, THAP7, HACL1, BTD,
SRSF1, IP6K1, ACBD6, ITPRIPL2, ABL1, STAT3, SLC60A2, UBE2L3, EEA1, RAB4A, DLD, FADS2, FADS1, ENOSF1, PSMD9, HPD, SIGMAR1, SLC44A1, UBQLN1, RANBP3, PTP4A2, UCP2, ZNF527, ANKRD13D, TMEM263,
CCDC91, PWP1, LAMA3, ZNF780B, C18orf32, NFKBIZ, BEGAIN, AVPI1, TOMM20, HNRNPH1, CCNL1, CPQ, TMBIM4, PCNX4, TAF13, FAM185A, SRCAP, LOC730183, GTF2F2, RPP25, ANKRD36, PDE7A, BLOC1S6, AKAP10, RRS1,
PAPOLA, MTLN, MED31, FAIM, C17orf100, SRRT, LCMT2, MAPDA, TBX6, SNRNP70, PIGL, VMP1, PTRH2, HR, HMGB1, FBXO17, CCDC7, ADK, ZP3, SULT1A4, SULT1A3, RBM7, C11orf71, E2F5, CHEK1,
DTD2, TMEM116, ERP29, ZNF79, ANKRD28, SIL1, PSMD14, PCOLCE2, HSPE1-MOB4, HSPE1, HSPD1, ZNF75A, TIGD7, NCOA7, ACBD5, ASB8, ARF6, TIMM21, FBXO15, HNRNPH3, EFCAB6, RNF227, IMPDH2, CTSF, GOLGA4,
ARLN, NSD2, ATG16L2, WNT2B, VDAC3, LAPTM4B, COA7, PRRC2C, MRPL33, C5orf15, FBXO10, SACK1A, ZNF644, S100A2, NUP153, KLHL9, APPBP2, COQ8A, NARF, H4C15, H4C14, CENPA, CD320, CLDN12, STEAP1B,
HINFP, CMTR2, DUSP7, NUF2, DDX19B, C16orf95, SRSF11, CCDC125, SCAMP4, ADAT3, DDX21, ZFP82, ENO1, ZMYM2, TIAL1, ATP5F1A, TMED5, CCDC18, PSMD7, H4C3, GTF2IRD1, DNAAF2, TRIM16L, C5orf24, NUDT19,
ALG13, ZNF566, GARS1, ANO10, ABHD5, RAB3GAP2, CEP295, ALG10B, GDI2, VPS45, TOMM5, TRIM4, TUBA1B, NOTCH2NLB, RNF145, MTREX, DHX29, CTSL, TARS3, SMIM10L1, PRH1-TAS2R14, UQCC1, SPR, SLC24A1, PNPO,
INTS14, ASPSCR1, USPL1, FAM120C, TMEM109, RGPD2, RGPD1, XPNPEP3, TANC2, ST13, REPIN1, CAV2, IFT88, HEXA, SLF2, SHLD2, GLUD1, PGGT1B, GTF2H2, TRIM37, RPL13, ZFP36L1, SMAD5, MRFAP1L1, KLHL20,
H2BC18, ZBED3, DIS3L, PON2, TRDMT1, ARFGAP3, TMEM17, NUP62, IL4I1, ATF5, DYNLRB2, RBM28, PC, ALG6, MRPL20, AP3S2, TCAIM, RBBP5, NAXD, SRSF9, DYNLL1, SNRPE, SEPTIN9, G2E3, NOP14,
MTR, MAPK8, GRK4, FOXRED2, MXD1, MAD2L1BP, UQCRB, TRIM14, ZNF518A, TSEN15, AK2, SLC22A4, POGK, CDC42, UBE2G2, FANCD2, XRCC2, RTL10, GNB1L, DNAJA1, APTX, PRELID3B, ANKRD36C, RICTOR, GNPNAT1,
ATIC, SMC3, LACC1, CCDC122, UBAP2, PPP4R1, GPATCH8, UFSP1, THUMPD2, IARS1, EZH1, WDR33, CDK5RAP2, PPP1R9A, TXNDC15, TCHP, ZSWIM7, TTC19, C15orf40, AMACR, XK, RGS16, LUC7L2, ZNF460, TTI1,
RPRD1B, NMRAL1, HMOX2, KDM1A, ESCO1, DENND1B, USP28, UCHL5, RO60, RBM14-RBM4, RBM14, MIGA1, CDKN2C, SNX14, PDE4DIP, ARPP19, NDUFAF6, ING5, FEM1B, FAM228B, SKIDA1, PLD1, SULT6B1, TDRKH, TAOK2,
CEP131, ZDHHC7, NXPE3, TP53BP2, RUVBL1, EBPL, EFCAB13, DNAJC11, WARS2, LUC7L, KLC1, SIKE1, GTPBP8, FRA10AC1, COMMD2, XRRA1, SPCS2, DDAH1, ODC1, PIGC, ZNF781, UBAP2L, TRIM33, LTAP1, MAPK1IP1L,
CHD1, ARL4A, ZBTB14, SCMH1, RBM18, MRRF, CCZ1B, RABGEF1, MRPL27, EME1, ARAP3, PUM2, POLR1F, IMPA2, GPD2, FAM76A, STAMBPL1, INPP1, PROSER1, NHLRC3, CCDC144A, C7orf25, FAM221A, FAM174A, TDP1,
TBC1D13, SMURF2, ZSCAN30, CREM, CEBPZOS, ALDH3A2, MFAP3, FAM114A2, JAK2, RAB18, ECHDC1, RIOX2, LONP2, ABCC11, RFXAP, MTIF2, SNRPD1, CCDC88C, PYURF, PIGY, LIMA1, HERC3, EXD1, CHP1, PALS1,
LENG8, LRRC49, USP48, RXYLT1, MARVELD1, HYLS1, UQCC2, RNF34, RBM4, ANKRD18B, PARL, HNRNPA0, PRR3, GNL1, ALKBH5, IMMP2L, GGACT, SMAD2, PLEC, PARP16, UBE2B, GPN3, FAM216A, ZNF747, PIGZ,
ITPRID2, AGPAT5, FAM177A1, EGLN3, QNG1, ZNF485, HIKESHI, CSRP1, GXYLT1, CYP2R1, ZNF239, RPRD2, VGLL4, RAE1, DCLRE1C, TMEM106B, PBRM1, GNL3, ZNF391, DEPDC7, SMC1B, RIBC2, TRMT10C, SLC38A1, SIMC1,
KLHDC2, TRMT5, TMCO1, SLC38A6, NDFIP1, APEH, ZNF451, LPIN3, CCDC66, MCRS1, FBXO22, DCP1A, DCBLD2, VEZT, SH3TC2, PLEKHF2, FGD6, KIF23, P2RY6, CD8A, CDC27, HERPUD1, CHD1L, SMARCE1, DPY19L2,
RIMBP3B, ABHD14B, ABHD14A-ACY1, ABHD14A, INTS12, GSTCD, NSMAF, DYRK3, GPHN, CCNT1, EIF2D, LIN9, IVNS1ABP, FZD6, VPS16, POGLUT3, PCED1A, NMI, GCN1, DRG2, TEX10, SCAF11, ATR, SEC24C, ME1,
DLGAP4, TMEM216, UCHL3, TFRC, DOP1A, COMMD6, ANGEL2, MAX, RBM12, IRAK1BP1, CPNE1, NDUFC2-KCTD14, NDUFC2, PPM1G, CD55, ZNF283, KIAA1958, HSDL2-AS1, RSL24D1, PNPT1, KBTBD7, HSPH1, BCAS1, GABPB2, BMPR2,
ATXN7L3B, SNAI1, COCH, FAABTP, SCNM1, ORC5, LYSMD1, KBTBD6, TCTN1, PABPC1, NSD3, CYREN, SRRM2, REXO5, ERI2, LDAH, ICAM1, AGL, CNKSR3, CEP63, ANAPC13, TBC1D30, SDCCAG8, PHLDA3, NGRN,
CEP170, LDHB, YJU2B, SF3A2, PLEKHJ1, NUDT15, MACROH2A1, KAT5, YARS2, SUZ12, NFX1, AAR2, STXBP3, INTS2, GCHFR, POLG2, MC1R, PIGP, PDS5A, DAW1, FMC1-LUC7L2, FMC1, FBXO30, CELSR3, POLE3,
C9orf43, UBE2V2, RNF14, DIP2A, CLK2, OXCT1, IFIT5, CRELD1, RIOK1, CAGE1, RWDD2B, DDX56, PTDSS1, MTERF3, AP1AR, THAP10, SLC35G2, OTUD7B, COX20, GSAP, CIPC, TACO1, SLC25A13, CAST, ATP2A2
